# LINC02633

Organism: Homo sapiens
Source: Enrichr library lncHUB lncRNA Co-Expression
Set type: genes whose expression correlates most with the named gene across public RNA-seq samples
Resource: https://amp.pharm.mssm.edu/lnchub/

Genes (100):
- ACOXL (acyl-CoA oxidase like)
- ADIRF (adipogenesis regulatory factor)
- AKR1B1 (aldo-keto reductase family 1 member B)
- ALKAL2 (ALK and LTK ligand 2)
- AMHR2 (anti-Mullerian hormone receptor type 2)
- ANKRD65 (ankyrin repeat domain 65)
- AS3MT (arsenite methyltransferase)
- ASB4 (ankyrin repeat and SOCS box containing 4)
- ASH2L (ASH2 like, histone lysine methyltransferase complex subunit)
- BBLN (bublin coiled coil protein)
- BCAT2 (branched chain amino acid transaminase 2)
- BORCS7-ASMT (BORCS7-ASMT readthrough (NMD candidate))
- C2CD2 (C2 calcium dependent domain containing 2)
- CCDC24 (coiled-coil domain containing 24)
- CCDC69 (coiled-coil domain containing 69)
- CFAP298 (cilia and flagella associated protein 298)
- CIMIP2B (ciliary microtubule inner protein 2B)
- CLRN1 (clarin 1)
- CNKSR1 (connector enhancer of kinase suppressor of Ras 1)
- CPM (carboxypeptidase M)
- CYB5B (cytochrome b5 type B)
- CYP11A1 (cytochrome P450 family 11 subfamily A member 1)
- CYP17A1 (cytochrome P450 family 17 subfamily A member 1)
- CYP21A2 (cytochrome P450 family 21 subfamily A member 2)
- CYP4B1 (cytochrome P450 family 4 subfamily B member 1)
- DMAP1 (DNA methyltransferase 1 associated protein 1)
- DPY30 (dpy-30 histone methyltransferase complex regulatory subunit)
- ELF3 (E74 like ETS transcription factor 3)
- EPB41L1 (erythrocyte membrane protein band 4.1 like 1)
- ERG28 (ergosterol biosynthesis 28 homolog)
- ETDA (embryonic testis differentiation homolog A)
- ETDB (embryonic testis differentiation homolog B)
- FDX1 (ferredoxin 1)
- FDXR (ferredoxin reductase)
- FLYWCH2 (FLYWCH family member 2)
- FNDC11 (fibronectin type III domain containing 11)
- GET4 (guided entry of tail-anchored proteins factor 4)
- GSTA3 (glutathione S-transferase alpha 3)
- HDHD3 (haloacid dehalogenase like hydrolase domain containing 3)
- IFT20 (intraflagellar transport 20)
- ING2 (inhibitor of growth family member 2)
- INHA (inhibin subunit alpha)
- KCNA4 (potassium voltage-gated channel subfamily A member 4)
- KCNK3 (potassium two pore domain channel subfamily K member 3)
- KRT7 (keratin 7)
- LONP1 (lon peptidase 1, mitochondrial)
- MAGEL2 (MAGE family member L2)
- MAMSTR (MEF2 activating motif and SAP domain containing transcriptional regulator)
- MAP3K15 (mitogen-activated protein kinase kinase kinase 15)
- MBOAT7 (membrane bound acylglycerophosphatidylinositol O-acyltransferase MBOAT7)
- MC2R (melanocortin 2 receptor)
- MED25 (mediator complex subunit 25)
- MFSD6L (major facilitator superfamily domain containing 6 like)
- MGARP (mitochondria localized glutamic acid rich protein)
- MKRN2OS (MKRN2 opposite strand)
- MPV17L2 (MPV17 mitochondrial inner membrane protein like 2)
- MSMO1 (methylsterol monooxygenase 1)
- NBDY (negative regulator of P-body association)
- NPTX2 (neuronal pentraxin 2)
- NR5A1 (nuclear receptor subfamily 5 group A member 1)
- PALM3 (paralemmin 3)
- PAQR7 (progestin and adipoQ receptor family member 7)
- PEG3 (paternally expressed 3)
- PHKG2 (phosphorylase kinase catalytic subunit gamma 2)
- PNKP (polynucleotide kinase 3'-phosphatase)
- POR (cytochrome p450 oxidoreductase)
- PORCN (porcupine O-acyltransferase)
- PPP2R1A (protein phosphatase 2 scaffold subunit Aalpha)
- PRKACA (protein kinase cAMP-activated catalytic subunit alpha)
- PSENEN (presenilin enhancer, gamma-secretase subunit)
- PWWP2B (PWWP domain containing 2B)
- RASAL1 (RAS protein activator like 1)
- RPP38 (ribonuclease P/MRP subunit p38)
- SCARB1 (scavenger receptor class B member 1)
- SERPINA5 (serpin family A member 5)
- SIGLEC11 (sialic acid binding Ig like lectin 11)
- SLC8B1 (solute carrier family 8 member B1)
- SMIM10L2A (small integral membrane protein 10 like 2A)
- SMPDL3B (sphingomyelin phosphodiesterase acid like 3B)
- SNCG (synuclein gamma)
- SOAT1 (sterol O-acyltransferase 1)
- SPMIP5 (sperm microtubule inner protein 5)
- STAR (steroidogenic acute regulatory protein)
- TAFA4 (TAFA chemokine like family member 4)
- TBX3 (T-box transcription factor 3)
- TCEAL9 (transcription elongation factor A like 9)
- TLCD1 (TLC domain containing 1)
- TMEM147 (transmembrane protein 147)
- TMEM97 (transmembrane protein 97)
- TOMM34 (translocase of outer mitochondrial membrane 34)
- TRIM24 (tripartite motif containing 24)
- TSPAN17 (tetraspanin 17)
- TTC23L (tetratricopeptide repeat domain 23 like)
- UNC93B1 (unc-93B1 regulator of TLR signaling)
- VCF2 (VCP nuclear cofactor family member 2)
- VGLL1 (vestigial like family member 1)
- ZDHHC19 (zDHHC palmitoyltransferase 19)
- ZNF275 (zinc finger protein 275)
- ZNF487 (zinc finger protein 487)
- ZNF836 (zinc finger protein 836)
